positive regulation of intracellular transport of viral material
Mus musculus, Gene Ontology annotations

Any process that activates or increases the frequency, rate or extent of intracellular transport of viral material.

Identifier: GO:1901254
Synonyms: activation of movement of virus within host cell; activation of viral egress; positive regulation of movement of virus within host cell; positive regulation of viral egress; up regulation of egress of virus within host cell; up regulation of movement of virus within host cell
Parent terms: is a regulation of intracellular transport of viral material; is a positive regulation of viral life cycle
Regulates: positively regulates intracellular transport of virus
Aspect: biological process
Evidence codes: ISO sequence orthology

Genes annotated directly (1):
- Fmr1 (fragile X messenger ribonucleoprotein 1): involved in, ISO
